Organism: Homo sapiens
Source: Enrichr library DSigDB
Set type: genes related to a drug: targets, kinase assay hits, perturbation signatures and literature links
Resource: http://tanlab.ucdenver.edu/DSigDB/DSigDBv1.0/

Genes (29):
- TDP1 (tyrosyl-DNA phosphodiesterase 1)
- GAA (alpha glucosidase)
- ALOX15 (arachidonate 15-lipoxygenase)
- PPARG (peroxisome proliferator activated receptor gamma)
- CCN2 (cellular communication network factor 2)
- TNF (tumor necrosis factor)
- CASP9 (caspase 9)
- RELA (RELA proto-oncogene, NF-kB subunit)
- MAPK1 (mitogen-activated protein kinase 1)
- RXRA (retinoid X receptor alpha)
- CASP3 (caspase 3)
- NOS2 (nitric oxide synthase 2)
- CACNA1H (calcium voltage-gated channel subunit alpha1 H)
- SLC5A7 (solute carrier family 5 member 7)
- CCL3 (C-C motif chemokine ligand 3)
- PTGS2 (prostaglandin-endoperoxide synthase 2)
- IL4 (interleukin 4)
- PARP1 (poly(ADP-ribose) polymerase 1)
- KCNK9 (potassium two pore domain channel subfamily K member 9)
- BAX (BCL2 associated X, apoptosis regulator)
- ATXN2 (ataxin 2)
- MCL1 (MCL1 apoptosis regulator, BCL2 family member)
- TGFB1 (transforming growth factor beta 1)
- IL1B (interleukin 1 beta)
- GFER (growth factor, augmenter of liver regeneration)
- MAPK3 (mitogen-activated protein kinase 3)
- CNR2 (cannabinoid receptor 2)
- IL18 (interleukin 18)
- CASP8 (caspase 8)

Gene list: Honokiol CTD 00000234
